Organism: Homo sapiens
Source: ChEA3 tissue library, circulatory
Content: genes co-expressed with the factor in samples of this tissue

Co-expressed genes (300):
OR10J3, BTNL2, SMIM23, OR52M1, RP11-241K18.2, RPS20P23, NHLH1, MC5R, DCLRE1CP1, MAJIN, OR7E115P, ENPP7, HSF5, RSAD2, RAD23BP3, CMPK2, RP11-666A1.4, TEKT1, RP11-104H15.12, DASS-161H22.6, HERC6, OR2K2, SNAPC1, TRPM1, IFNA20P,
ACR, BNIP5, RIGI, RRH, MX1, USP18, CEACAM20, FBXO39, XKR7, SLC8A2, IFIH1, IFIT3, FAM194C, HELZ2, ERN1, DDX60L, IFIT1, OASL, SMTNL1, MAGEB5, SP110, MX2, HERC5, EPSTI1, IFI6,
TRIM14, OAS2, VWA3A, IFIT5, PNPT1, RP4-713B5.2, MIA-RAB4B, GH1, RP5-879K22.1, CDC42EP1, OAS3, SH2D4B, IGLVI-63, OR51H1, SPACA1, BPIFB3, MSX2P1, OR5F1, IFIT2, OOSP1, RP4-641G12.3, UNC5CL, ISG15, GSX1, EPHA8,
RP5-1055C14.6, IFNL2, RP11-307N16.7, USP36, OR4C46, ETV7, SQSTM1, TRIM25, GJB4, OR52N2, OAS1, ACTRT1, ABCB11, OLIG2, MTND4P31, SAMD9, IFI16, DTX3L, RP11-69L16.6, RP11-669M2.2, RTP4, DDX60, SLC5A11, RP11-136I13.2, RP11-146E23.2,
ATP2B3, IRF7, CYP1A1, RP11-476C8.2, ZRSR2P1, OR52I2, SRMS, CSAG2, OR10J8P, RP11-1277A3.2, RP11-111E14.2, OR10J7P, CD274, TECTA, NPBWR1, TDRD7, RP11-113K21.3, LARP7P3, SLC15A3, PARP12, OR52K1, CLEC9A, ZCCHC2, PARP9, KRTAP4-5,
CTRB1, PLSCR1, MTCO2P1, RP5-933K21.2, ATP6V1G2-DDX39B, IGLCOR22-1, SP6, NXF5, DHX58, NLGN3, GPR142, HSD3B2, OR52X1P, IFITM1, OR4D2, WNT8A, PRDM10, GNAT1, N4BP1, GDF15, ADAR, SHFL, NLRP9, FUT7, GABRR2,
SPMIP4, GOLGA6A, NEURL3, AC017079.3, LY6G6C, COL20A1, PML, PRB1, RP1-102E24.6, SLC12A7, ZNFX1, GJB5, PRSS51, SLC25A28, RP11-613F22.7, GSTM2P1, RNF148, ATXN1L, RP11-1348G14.6, ZNF697, LLNLR-304A6.2, H2BP6, TMIE, RP11-677O4.5, LRIT3,
CANX, PLAC8L1, MPL, GTF2IP22, PARP10, CORO7-PAM16, KLRG2, TAP2, RP11-326K13.2, AC000095.9, OR4K13, RP11-694I15.7, MYD88, RIPOR1, RP11-1319K7.1, RP11-195E2.2, OOSP2, OR52K3P, RPL7L1P13, SERINC4, LRRC30, EIF2AK2, GRIK4, MATN1, PATL1,
SCGB1C1, CTRB2, OR6C1, RP11-108F13.2, ZNF296, EPHA2, OR6S1, SP100, RP11-55J15.2, SSTR3, MTATP6P25, SAP130, SLC6A13, GOLGA2P6, HSD17B3, STX1A, SOHLH1, CMTR1, SLC35G2, FUCA1P1, PALM2AKAP2, NOP14, RP11-107C16.2, IFNL4P1, CCNB3,
RNF213, OLFM5P, ATE1OSP, RPL7AP56, SUPT20H, SLC10A5, MRPL22P1, CTD-2134P3.2, KCMF1, RP11-75L1.6, CDV3, SRP68, AMH, ZNF385A, FOXA3, SOX14, EN2, FBRS, RBBP6, CPLX3, SAMHD1, CLDN6, RP11-456N14.6, EGFL7, UGT3A2,
GPATCH1, BRAP, AP3D1, REM2, PRSS3P4, BCAN, RP11-399L7.3, AFF3, DRICH1, RP11-195E2.1, HLA-DOB, PTBP1, BATF2, OR8B9P, OR9A4, SHISA5, GPR119, IFNA5, AOC2, SP140L, FAM86KP, FAM24B, IL4I1, ALKBH1, PPP1R15A,
GOLGA6B, HMGN1P17, RRN3, IFI44, OR5B19P, BRPF3, HPX, RP11-393B14.2, BHLHA15, ATF4, TMEM62, ANKLE2, ARL14, MIPEPP3, AJUBA, GMEB2, RET, SYCE2, OPALIN, PRKD2, CTB-31N19.2, RP11-15E18.3, CTD-2377D24.2, OR5G3, SLC38A3

Transcription factor: VSX2 (visual system homeobox 2)
